Organism: Homo sapiens
Source: DisGeNET, all sources
Class: Disease or Syndrome

Score below 0.1, mostly text-mined (8):
- TLX2 (T cell leukemia homeobox 2)
- RET (ret proto-oncogene)
- ACHE (acetylcholinesterase (Yt blood group))
- EDNRB (endothelin receptor type B)
- TLX1 (T cell leukemia homeobox 1)
- SOX10 (SRY-box transcription factor 10)
- SPRY2 (sprouty RTK signaling antagonist 2)
- GAL (galanin and GMAP prepropeptide)

Disease: Neuronal intestinal dysplasia
UMLS: C0345244
